GO term: lipophagy
Species: Dictyostelium discoideum
Database: Gene Ontology annotations
Description: The selective degradation of lipid droplets by macroautophagy.
Identifier: GO:0061724
Parent terms: is a macroautophagy
Aspect: biological process
Evidence codes: ISS sequence or structural similarity

Genes annotated directly (1):
- rab7A (Rab GTPase): involved in, ISS
